hypogonadotropic hypogonadism 13 with or without anosmia
Danio rerio, Alliance of Genome Resources disease annotations

A hypogonadotropic hypogonadism that has material basis in homozygous mutation in the KISS1 gene on chromosome 1q32.

Identifier: DOID:0090073
Synonyms: HH13; KISS1-RELATED CONDITION
Parent terms: is a autosomal recessive disease; is a hypogonadotropic hypogonadism; is a Olfaction Disorders
Evidence codes: IEA electronic annotation

Associated genes (1):
- kiss1 (KiSS-1 metastasis suppressor): implicated via orthology, IEA based on KISS1 (Hsa), Kiss1 (Mmu)
